# positive regulation of immunoglobulin secretion

Organism: Mus musculus
Source: miEAA, miRPathDB GO Biological process mature

microRNAs (6):
mmu-miR-152-3p, mmu-miR-148a-3p, mmu-miR-148b-3p, mmu-miR-509-5p, mmu-miR-378a-3p, mmu-miR-1960
